Organism: Homo sapiens
Source: Harmonizome dataset GO Biological Process Annotations
Set type: biological process
Association: gene-biological process associations from curated gene annotations
Measurement: association by literature curation

Genes (6):
- CELF4 (CUGBP Elav-like family member 4)
- MTMR2 (myotubularin related protein 2)
- NLGN4X (neuroligin 4 X-linked)
- NPY2R (neuropeptide Y receptor Y2)
- PTEN (phosphatase and tensin homolog)
- S1PR2 (sphingosine-1-phosphate receptor 2)

Gene set: negative regulation of excitatory postsynaptic membrane potential
Any process that prevents the establishment or decreases the extent of the excitatory postsynaptic potential (EPSP) which is a temporary increase in postsynaptic potential due to the flow of positively charged ions into the postsynaptic cell. The flow of ions that causes an EPSP is an excitatory postsynaptic current (EPSC) and makes it easier for the neuron to fire an action potential. (Gene Ontology, GO_0090394)
Link: http://amigo.geneontology.org/amigo/term/GO:0090394
